Organism: Xenopus laevis
Source: Alliance of Genome Resources disease annotations
Evidence codes: IEA electronic annotation

Associated genes (1):
- bloc1s5.L (biogenesis of lysosomal organelles complex 1 subunit 5 L homeolog): implicated via orthology, IEA based on BLOC1S5 (Hsa)

Disease: Hermansky-Pudlak syndrome 11
A Hermansky-Pudlak syndrome characterized by mild oculocutaneous albinism in association with a moderate bleeding diathesis that has material basis in homozygous mutation in the BLOC1S5 gene on chromosome 6p24.
Identifier: DOID:0061301
Synonyms: HPS11
Parent terms: is a Hermansky-Pudlak syndrome
